Transcription factor: ZNF222 (zinc finger protein 222)
Species: Homo sapiens
Database: ChEA3 tissue library, muscle
Content: genes co-expressed with the factor in samples of this tissue

Co-expressed genes (300):
TMCO1, SRP54, ACTL6A, CHMP5, ZUP1, PWP1, ZNF625-ZNF20, ARFGAP3, SNRPB2, NUDT5, POC5, SNX6, TMA16, DDX50, NIFK, OSTC, DCAF13, GSKIP, BUD31, COQ10B, SELENOF, OSCP1, CLP1, BBS12, XRN2,
TXNDC9, ARL3, TXNDC12, CISD2, NAT1, TAX1BP1, TAF9, MED19, ARFIP1, COMMD8, MINPP1, C5orf15, DERL2, PLRG1, CASP6, PDCL, GTF2B, PDCD10, TVP23B, MYL12B, PSMA5, DUSP12, GTF2E2, MAGOHB, JKAMP,
TRIT1, SUMO1, DNAJC8, SSB, LDAH, TMEM208, ARPC3, GTF2H1, POLR3C, TGDS, TBCA, TCEAL9, STT3A, ATG3, UBLCP1, PDZD11, REXO2, IFT52, CETN2, RAE1, ANKRA2, RBMX2, C14orf119, EXTL2, BBS7,
CNIH1, GEMIN8, NIP7, TAF1B, ZNF670, TBPL1, TMEM50A, MSANTD3, MRPL17, DYNLT3, GOLT1B, IKBIP, SRP72, RAP1GDS1, ORMDL1, JRKL, HAUS1, RPP40, ERH, RDH11, ZFP69B, LRR1, TOM1L1, FAM32A, AIRIM,
SDAD1, SEC23B, SSR2, MEA1, RMND1, TAF12, RAB9A, TXN, DYNC1I2, ARL13B, PIGK, ABRACL, FRG1CP, SLC25A14, SEC61B, M6PR, ANKRD49, YIPF5, DAD1, ZSCAN32, VPS4B, KYAT3, RNF113A, PPIB, EIF3M,
PAK1IP1, IFT25, CDK7, RAB11A, TWF1, DYNLL1, FRG1, MBIP, TMEM243, TCEAL8, ZNF354A, RPS27L, NOL7, SNX7, SFT2D1, ORMDL2, TM2D2, ALG5, PPIH, RABIF, CDC123, EIF5A2, SF3B6, ZBED11, RTRAF,
TARS1, MCTS1, PPIL4, BRIX1, CEP15, ARF4, RARS2, CCDC112, ARL6, RPE, NMI, TMEM267, ERGIC3, BLZF1, TEX30, PSMD10, COX7A2L, NANP, UTP14A, COMMD2, ENOPH1, OAT, ORC5, CAPZA1, SEC13,
ATP6V0E1, LSM1, TOMM5, RWDD2A, SDF2, CTC-359D24.3, METTL4, BNIP1, SSR3, C8orf48, PSMG2, FBXO8, CFAP36, TIPRL, SELENOS, MANEA, YAE1, MPHOSPH6, THG1L, SLC35B3, MESD, UXT, NRBF2, SNW1, BTBD10,
NOL8, OSTF1, ARL1, POLR2K, TRMT112, EIF2S1, DPCD, ATG12, NUCB2, POLR2H, ARPC5, ZNF155, LZTFL1, HPF1, ZCCHC17, YPEL5, CASP7, RNASEH1, SARNP, COPB1, UFM1, SNRPE, LEO1, AZI2, NME1,
MRPL32, FAF2, RGS20, FKBP7, AC084219.2, SPA17, MAGOH, POLR1F, FAM3C, TMEM183A, C1GALT1C1, PFDN4, RPS27A, KIAA1586, DDX47, BLOC1S2, IFT43, HYLS1, EXOSC9, TIGAR, STARD3NL, APTX, ACP1, ERP44, RPS17,
IFT74, RARS1, ZNF184, DNAJB11, ARPC1A, ZNF287, TMSB10, BZW1P2, BTG3, RPL35A, METTL18, BCL10, AP1AR, HSPA13, ANXA5, TTC9C, NUDCD1, PSMA4, PSMA1, TTC8, MEAF6, TMX3, EDEM2, SSBP1, SRP19,
MED8, GS1-124K5.12, SLC71A1, PPIA, TOR1A, P4HA2, ALG8, TMX1, TBP, TXNDC17, OST4, EAPP, MED31, SNRPD2, SMIM15, TMED10, MSL3B, SERF2, RBM7, RBM34, SUMO2, CFAP96, CALU, ADSS2, POLR2G
